GO term: phosphotransferase activity, alcohol group as acceptor
Species: Xenopus laevis
Database: Gene Ontology annotations
Description: Catalysis of the transfer of a phosphorus-containing group from one compound (donor) to an alcohol group (acceptor).
Identifier: GO:0016773
Parent terms: is a transferase activity, transferring phosphorus-containing groups
Child terms with annotated genes: tRNA 2'-phosphotransferase activity (1); NAD+ kinase activity (2); adenylylsulfate kinase activity (3); choline kinase activity (3); dephospho-CoA kinase activity (3); ATP-dependent diacylglycerol kinase activity (12); dolichol kinase activity (1); ethanolamine kinase activity (5); galactokinase activity (2); glycerol kinase activity (3); glycerone kinase activity (1); hexokinase activity (6); ketohexokinase activity (1); mevalonate kinase activity (1); pantothenate kinase activity (4); protein kinase activity (695); pyruvate kinase activity (4); ribokinase activity (1); D-xylulokinase activity (1); phosphofructokinase activity (10); pyridoxal kinase activity (2); sphingosine kinase activity (3); riboflavin kinase activity (2); glycerate kinase activity (1); N-acylmannosamine kinase activity (2); nucleoside kinase activity (6); N-acetylgalactosamine kinase activity (1); gluconokinase activity (1); acylglycerol kinase activity (2); alkylglycerol kinase activity (3); hydroxylysine kinase activity (1); nucleoside phosphotransferase activity (2); fucokinase activity (1); ribosylnicotinamide kinase activity (3); sedoheptulokinase activity (2); triokinase activity (1); polynucleotide 5'-hydroxyl-kinase activity (3); inositol tetrakisphosphate kinase activity (2); inositol trisphosphate kinase activity (6); phosphatidylinositol kinase activity (25); nicotinate riboside kinase activity (3); protein-ribulosamine 3-kinase activity (2); inositol pentakisphosphate kinase activity (2)
Aspect: molecular function
Further genes annotated only to more specific terms: 805
Evidence codes: IEA electronic annotation; ISS sequence or structural similarity

Genes annotated directly (1):
- pomk.L (protein-O-mannose kinase L homeolog): enables, ISS

Genes annotated directly: enables, IEA (11):
- agk.L (acylglycerol kinase L homeolog)
- fggy.L (FGGY carbohydrate kinase domain containing L homeolog)
- galk1.L (galactokinase 1 L homeolog)
- galk2.L (galactokinase 2 L homeolog)
- gk.L (glycerol kinase L homeolog)
- gk.S (glycerol kinase S homeolog)
- gk5.L (glycerol kinase 5 L homeolog)
- nadk2.S (NAD kinase 2, mitochondrial S homeolog)
- pik3c3.L (phosphatidylinositol 3-kinase catalytic subunit type 3 L homeolog)
- XB5896631.L (glucuronokinase 1 L homeolog)
- XB5992952.L (provisional ortholog of ADP dependent glucokinase L homeolog)
